Compound: Pararosaniline
Species: Homo sapiens
Database: DSigDB
Evidence: ChEMBL activity

Targets (8):
- MAPT (microtubule associated protein tau): Potency 1630.0 nM
- APP (amyloid beta precursor protein): Potency 510.0 nM
- NFE2L2 (NFE2 like bZIP transcription factor 2): Potency 7307.8 nM
- HIF1A (hypoxia inducible factor 1 subunit alpha): Potency 1584.9 nM
- SNCA (synuclein alpha): Potency 2322.74 nM
- KDM4A (lysine demethylase 4A): Potency 7079.5 nM
- CYP2D6 (cytochrome P450 family 2 subfamily D member 6 (gene/pseudogene)): Potency 1584.9 nM
- CYP3A4 (cytochrome P450 family 3 subfamily A member 4): Potency 3162.3 nM
